Organism: Drosophila melanogaster
Source: Alliance of Genome Resources disease annotations
Evidence codes: IEA electronic annotation

Associated genes (1):
- stl (stall): implicated via orthology, IEA based on ADAMTS2 (Hsa)

Disease: Ehlers-Danlos syndrome dermatosparaxis type
An Ehlers-Danlos syndrome that is characterized by severe skin fragility, sagging, redundant skin and that has material basis in mutation in the gene encoding the procollagen protease ADAMTS2 on chromosome 5q35.
Identifier: DOID:0080733
Synonyms: ADAMTS2-RELATED CONDITION; dermatosparaxis; EDS7C; EDS VIIC; Ehlers-Danlos syndrome type VII, autosomal recessive
Parent terms: is a autosomal recessive disease; is a Ehlers-Danlos Syndrome Type 7
